group III metabotropic glutamate receptor activity
Rattus norvegicus, Gene Ontology annotations

A G protein-coupled receptor that is activated by L-AP-4 and inhibits adenylate cyclase activity.

Identifier: GO:0001642
Parent terms: is a adenylate cyclase inhibiting G protein-coupled glutamate receptor activity
Aspect: molecular function
Evidence codes: IBA biological aspect of ancestor; IDA direct assay; ISO sequence orthology; ISS sequence or structural similarity; TAS traceable author statement

Genes annotated directly (3):
- Grm6 (glutamate metabotropic receptor 6): enables, ISS
- Grm7 (glutamate metabotropic receptor 7): enables, TAS PMID:11825890; IDA PMID:12692128; IBA; ISO
- Grm8 (glutamate metabotropic receptor 8): enables, IDA PMID:9875342; IBA; ISO
